branchial arch ectoderm
Mus musculus, Alliance of Genome Resources curated wild-type expression

Identifier: EMAPA:32753
Parent terms: is a non-neural ectoderm; part of branchial arch; part of head surface ectoderm
Child terms with annotated genes: 1st branchial arch ectoderm (100); 2nd branchial arch ectoderm (40); 2nd branchial membrane ectoderm (2); 3rd branchial arch ectoderm (20); 4th branchial arch ectoderm (8); branchial groove ectoderm (21)
Aspect: anatomical structure

Genes expressed here (77):
- Tlx1 (T cell leukemia, homeobox 1): (TS15, RNA in situ) PMID:7908826; (TS14, RNA in situ) PMID:7908826
- Efna4 (ephrin A4): (TS15, RNA in situ) PMID:8903354
- Jag1 (jagged 1): (TS15, immunohistochemistry) PMID:33505317; (TS15, RNA in situ) PMID:33505317
- Ctnnal1 (catenin alpha like 1): (TS15, knock-in reporter) PMID:32258033
- Emx1 (empty spiracles homeobox 1): (TS15, RNA in situ) PMID:1352754
- Efna5 (ephrin A5): (TS15, RNA in situ) PMID:8903354; (TS17, RNA in situ) PMID:10781950
- Fjx1 (four jointed box 1): (TS19, RNA in situ) PMID:10072791
- Prtg (protogenin): (TS15, RNA in situ) PMID:16881056
- Irx3 (Iroquois related homeobox 3): (TS13, RNA in situ) PMID:9486539
- Fgf4 (fibroblast growth factor 4): (TS13, RNA in situ) PMID:7684245
- Crabp1 (cellular retinoic acid binding protein I): (TS16, immunohistochemistry) PMID:8392461
- Spry2 (sprouty RTK signaling antagonist 2): (TS16, RNA in situ) PMID:11960706
- Map3k5 (mitogen-activated protein kinase kinase kinase 5): (TS13, RNA in situ) PMID:17602894; (TS15, RNA in situ) PMID:17602894; 1 more
- Slc25a13 (solute carrier family 25 (mitochondrial carrier, adenine nucleotide translocator), member 13): (TS17, RNA in situ) PMID:10610724
- Hoxa2 (homeobox A2): (TS15, RNA in situ) PMID:33505317
- Wnt10b (WNT family member 10B): (TS19, RNA in situ) PMID:18364260
- Hes1 (hes family bHLH transcription factor 1): (TS13, immunohistochemistry) PMID:20122914
- Met (met proto-oncogene, receptor tyrosine kinase): (TS15, RNA in situ) PMID:8631159
- Sall1 (spalt like transcription factor 1): (TS15, RNA in situ) PMID:14613977
- Edn1 (endothelin 1): (TS15, RNA in situ) PMID:8152482; (TS15, RNA in situ) PMID:25725491
- Bmp2 (bone morphogenetic protein 2): (TS15, RNA in situ) PMID:2226202
- Fn1 (fibronectin 1): (TS13, RNA in situ) PMID:20807571; (TS15, RNA in situ) PMID:20807571
- Rdh10 (retinol dehydrogenase 10 (all-trans)): (TS17, RNA in situ) PMID:17849458
- Mpzl2 (myelin protein zero-like 2): (TS16, RNA in situ) PMID:17362876; (TS17, RNA in situ) PMID:17362876; 1 more
- Etl4 (enhancer trap locus 4): (TS17, knock-in reporter) PMID:9706697
- Neurog2 (neurogenin 2): (TS15, RNA in situ) PMID:15376323
- Cyp26b1 (cytochrome P450, family 26, subfamily b, polypeptide 1): (TS16, RNA in situ) PMID:11520679; (TS15, RNA in situ) PMID:17047027
- Scube3 (signal peptide, CUB domain, EGF-like 3): (TS17, RNA in situ) PMID:17258941; (TS15, RNA in situ) PMID:17258941
- Foxi3 (forkhead box I3): (TS14, RNA in situ) PMID:24650709; (TS12, RNA in situ) PMID:24650709
- Tmem132c (transmembrane protein 132C): (TS17, RNA in situ) PMID:35690356
- Hoxb3 (homeobox B3): (TS15, RNA in situ) PMID:33505317
- Mid2 (midline 2): (TS17, RNA in situ) PMID:26788540
- Kit (Kit proto-oncogene receptor tyrosine kinase): (TS15, RNA in situ) PMID:1699718; (TS13, RNA in situ) PMID:1699718
- Sp5 (trans-acting transcription factor 5): (TS15, RNA in situ) PMID:11071760
- Sh3gl2 (SH3-domain GRB2-like 2): (TS17, RNA in situ) PMID:10816441
- Foxi2 (forkhead box I2): (TS13, RNA in situ) PMID:15376323; (TS15, RNA in situ) PMID:15376323
- Cdh1 (cadherin 1): (TS19, RNA in situ) PMID:15673570; (TS16, immunohistochemistry) PMID:21922637; 2 more
- Ttc21b (tetratricopeptide repeat domain 21B): (TS15, RNA in situ) PMID:19732765
- Robo1 (roundabout guidance receptor 1): (TS14, RNA in situ) PMID:20941780
- Tbx1 (T-box 1): (TS15, RNA in situ) PMID:26755698; (TS15, knock-in reporter) PMID:20122914; 2 more
- Casp3 (caspase 3): (TS15, immunohistochemistry) PMID:20122914
- Tfap2a (transcription factor AP-2, alpha): (TS15, immunohistochemistry) PMID:20807571
- Robo2 (roundabout guidance receptor 2): (TS15, RNA in situ) PMID:20941780
- Slit2 (slit guidance ligand 2): (TS14, RNA in situ) PMID:20941780
- Irx1 (Iroquois homeobox 1): (TS15, RNA in situ) PMID:9486539
- Ret (ret proto-oncogene): (TS15, RNA in situ) PMID:8306871
- Dync1i2 (dynein cytoplasmic 1 intermediate chain 2): (TS17, RNA in situ) PMID:10049579
- Dag1 (dystroglycan 1): (TS15, immunohistochemistry) PMID:17676646
- Cxcl12 (C-X-C motif chemokine ligand 12): (TS15, RNA in situ) PMID:26755698
- Nkx2-6 (NK2 homeobox 6): (TS14, RNA in situ) PMID:9545560; (TS15, RNA in situ) PMID:9545560; 2 more
- Fgf8 (fibroblast growth factor 8): (TS13, RNA in situ) PMID:7583127; (TS14, RNA in situ) PMID:16284121; 4 more
- Eya2 (EYA transcriptional coactivator and phosphatase 2): (TS17, RNA in situ) PMID:9006082
- Nuak1 (NUAK family, SNF1-like kinase, 1): (TS15, knock-in reporter) PMID:16715502
- Chrd (chordin): (TS15, RNA in situ) PMID:11784076
- Tead3 (TEA domain family member 3): (TS19, RNA in situ) PMID:9502435
- Rbp1 (retinol binding protein 1, cellular): (TS16, immunohistochemistry) PMID:8392461
- Bmp4 (bone morphogenetic protein 4): (TS15, RNA in situ) PMID:7579524
- Fbln1 (fibulin 1): (TS15, immunohistochemistry) PMID:18538758; (TS17, immunohistochemistry) PMID:18538758
- Wnt9b (WNT family member 9B): (TS15, RNA in situ) PMID:24852367
- Cxcr4 (C-X-C motif chemokine receptor 4): (TS15, RNA in situ) PMID:26755698
- Afdn (afadin, adherens junction formation factor): (TS15, immunohistochemistry) PMID:10469590
- Sostdc1 (sclerostin domain containing 1): (TS18, RNA in situ) PMID:14623234
- Hoxb1 (homeobox B1): (TS13, RNA in situ) PMID:1983472
- Sh3gl3 (SH3-domain GRB2-like 3): (TS17, RNA in situ) PMID:10816441
- Zbtb16 (zinc finger and BTB domain containing 16): (TS15, RNA in situ) PMID:7623123
- Wnt7a (WNT family member 7A): (TS19, RNA in situ) PMID:18364260
- Preb (prolactin regulatory element binding): (TS17, RNA in situ) PMID:10704286
- Gpc4 (glypican 4): (TS16, RNA in situ) PMID:15830372; (TS17, RNA in situ) PMID:15830372
- Fgf3 (fibroblast growth factor 3): (TS15, RNA in situ) PMID:33505317
- Pbx1 (pre B cell leukemia homeobox 1): (TS17, immunohistochemistry) PMID:15581866; (TS17, immunohistochemistry) PMID:11118899; 1 more
- Slit3 (slit guidance ligand 3): (TS14, RNA in situ) PMID:20941780
- Wnt4 (WNT family member 4): (TS19, RNA in situ) PMID:18364260
- Pdgfc (platelet-derived growth factor, C polypeptide): (TS15, RNA in situ) PMID:10960785
- Hoxb2 (homeobox B2): (TS15, RNA in situ) PMID:33505317
- Nkx2-3 (NK2 homeobox 3): (TS13, RNA in situ) PMID:12141427
- Il17rd (interleukin 17 receptor D): (TS16, RNA in situ) PMID:11960706
- Ovol2 (ovo like zinc finger 2): (TS14, RNA in situ) PMID:16423343

Further genes annotated to more specific terms (93):
- Akr1a1 (aldo-keto reductase family 1, member A1)
- Axin2 (axin 2)
- Bcl11b (B cell leukemia/lymphoma 11B)
- Bmp5 (bone morphogenetic protein 5)
- Bmp7 (bone morphogenetic protein 7)
- Bmpr2 (bone morphogenetic protein receptor type 2)
- Cd44 (CD44 antigen)
- Cdkn1a (cyclin dependent kinase inhibitor 1A)
- Chst15 (carbohydrate sulfotransferase 15)
- Cldn6 (claudin 6)
- Cobll1 (Cobl-like 1)
- Cxcl14 (C-X-C motif chemokine ligand 14)
- Cyp26a1 (cytochrome P450, family 26, subfamily a, polypeptide 1)
- Cyp26c1 (cytochrome P450, family 26, subfamily c, polypeptide 1)
- Dkk1 (dickkopf WNT signaling pathway inhibitor 1)
- Dkk3 (dickkopf WNT signaling pathway inhibitor 3)
- Dlg1 (discs large MAGUK scaffold protein 1)
- Dlx2 (distal-less homeobox 2)
- Dlx3 (distal-less homeobox 3)
- Dlx5 (distal-less homeobox 5)
- Dmrt2 (doublesex and mab-3 related transcription factor 2)
- Dusp6 (dual specificity phosphatase 6)
- Egf (epidermal growth factor)
- Esrp1 (epithelial splicing regulatory protein 1)
- Fgf9 (fibroblast growth factor 9)
- Foxc1 (forkhead box C1)
- Foxe1 (forkhead box E1)
- Foxo1 (forkhead box O1)
- Gabrp (gamma-aminobutyric acid type A receptor subunit pi)
- Gbx2 (gastrulation brain homeobox 2)
- Hes6 (hairy and enhancer of split 6)
- Hoxa1 (homeobox A1)
- Hoxb3os (homeobox B3 and homeobox B2, opposite strand)
- Hoxb5 (homeobox B5)
- Igsf8 (immunoglobulin superfamily, member 8)
- Irf6 (interferon regulatory factor 6)
- Irx2 (Iroquois homeobox 2)
- Isl1 (ISL1 transcription factor, LIM/homeodomain)
- Itm2a (integral membrane protein 2A)
- Jag2 (jagged 2)
- Kdm6b (KDM1 lysine (K)-specific demethylase 6B)
- Lef1 (lymphoid enhancer binding factor 1)
- Lin28a (lin-28 homolog A)
- Mid1 (midline 1)
- Mki67 (antigen identified by monoclonal antibody Ki 67)
- Msx1 (msh homeobox 1)
- Msx2 (msh homeobox 2)
- Myo1b (myosin IB)
- Nav2 (neuron navigator 2)
- Nkx3-2 (NK3 homeobox 2)
- Nog (noggin)
- Notch1 (notch 1)
- Notch2 (notch 2)
- Nucleolin (nucleolin multifunctional protein)
- Osr1 (odd-skipped related transcription factor 1)
- Otx2 (orthodenticle homeobox 2)
- Pax9 (paired box 9)
- Pbx3 (pre B cell leukemia homeobox 3)
- Pitx1 (paired-like homeodomain transcription factor 1)
- Pitx2 (paired-like homeodomain transcription factor 2)
- Plet1 (placenta expressed transcript 1)
- Postn (periostin, osteoblast specific factor)
- Prrx2 (paired related homeobox 2)
- Ptch1 (patched 1)
- Rarb (retinoic acid receptor, beta)
- Rhbdl3 (rhomboid like 3)
- Satb2 (special AT-rich sequence binding protein 2)
- Sdc1 (syndecan 1)
- Sema3a (sema domain, immunoglobulin domain (Ig), short basic domain, secreted, (semaphorin) 3A)
- Set (SET nuclear proto-oncogene)
- Sfrp2 (secreted frizzled-related protein 2)
- Shh (sonic hedgehog signaling molecule)
- Six2 (sine oculis-related homeobox 2)
- Smad1 (SMAD family member 1)
- Smad5 (SMAD family member 5)
- Smad9 (SMAD family member 9)
- Smo (smoothened, frizzled class receptor)
- Sox11 (SRY (sex determining region Y)-box 11)
- Sox13 (SRY (sex determining region Y)-box 13)
- Sox2 (SRY (sex determining region Y)-box 2)
- Sox4 (SRY (sex determining region Y)-box 4)
- Sox6 (SRY (sex determining region Y)-box 6)
- Sox9 (SRY (sex determining region Y)-box 9)
- Spred2 (sprouty-related EVH1 domain containing 2)
- Sulf1 (sulfatase 1)
- Tcf7 (transcription factor 7, T cell specific)
- Tfap2b (transcription factor AP-2 beta)
- Tle4 (transducin-like enhancer of split 4)
- Trim71 (tripartite motif-containing 71)
- Trp63 (transformation related protein 63)
- Vgll2 (vestigial like family member 2)
- Zfp503 (zinc finger protein 503)
- Zfp704 (zinc finger protein 704)
